congenital myasthenic syndrome 21
Mus musculus, Alliance of Genome Resources disease annotations

A congenital myasthenic syndrome characterized by autosomal recessive inheritance of hypotonia, apneas, and feeding difficulties that has material basis in homozygous or compound heterozygous mutation in the SLC18A3 gene on chromosome 10q11.

Identifier: DOID:0110672
Synonyms: CMS21; congenital myasthenic syndrome 21, presynaptic; SLC18A3-RELATED CONDITION
Parent terms: is a autosomal recessive disease; is a congenital myasthenic syndrome
Evidence codes: IEA electronic annotation

Associated genes (1):
- Slc18a3 (solute carrier family 18 (vesicular monoamine), member 3): implicated via orthology, IEA based on SLC18A3 (Hsa)
